GO term: Spemann organizer formation at the dorsal lip of the blastopore
Species: Xenopus laevis
Database: Gene Ontology annotations
Description: Formation of the specialized region at the dorsal lip of the blatopore of the embryo that acts as the main signaling center establishing the vertebrate body plan.
Identifier: GO:0060062
Synonyms: Spemann's organizer formation at the dorsal lip of the blastopore; Spemann-Mangold organizer formation at the dorsal lip of the blastopore
Parent terms: is a Spemann organizer formation
Aspect: biological process
Evidence codes: IMP mutant phenotype; ISS sequence or structural similarity

Genes annotated directly (4):
- c2h2orf49.L (chromosome 2 C2orf49 homolog L homeolog): acts upstream of or within, IMP PMID:16680723
- irx1.L (iroquois homeobox 1 L homeolog): acts upstream of or within, IMP PMID:11747072
- irx1.S (iroquois homeobox 1 S homeolog): acts upstream of or within, ISS
- sia1.L (siamois homeodomain 1 L homeolog): acts upstream of or within, IMP PMID:11291853; IMP PMID:11578862; IMP PMID:7720076; IMP PMID:9371792
